Organism: Canis lupus familiaris
Source: Gene Ontology annotations
Aspect: biological process
Evidence codes: IBA biological aspect of ancestor; IEA electronic annotation

Genes annotated directly (3):
- FCGR1A (Fc fragment of IgG receptor Ia): involved in, IBA; IEA
- LOC478984 (low affinity immunoglobulin gamma Fc region receptor III): involved in, IEA; IBA
- FCGR2B (Fc fragment of IgG receptor IIb): involved in, IBA; IEA

GO term: antibody-dependent cellular cytotoxicity
Cytolysis of target cells by natural killer cells, eosinophils, neutrophils, monocytes, or macrophages following engagement of antibodies bound to the target cells by Fc receptors on the effector cells.
Identifier: GO:0001788
Synonyms: ADCC; antibody dependent cell death; antibody dependent cell killing; antibody-dependent cell death; antibody-dependent cell killing; type VI hypersensitivity
Parent terms: is a type IIa hypersensitivity; is a leukocyte mediated cytotoxicity
